GO term: serine-type endopeptidase activity
Species: Candida tropicalis MYA-3404
Database: Gene Ontology annotations
Description: Catalysis of the hydrolysis of internal, alpha-peptide bonds in a polypeptide chain by a catalytic mechanism that involves a catalytic triad consisting of a serine nucleophile that is activated by a proton relay involving an acidic residue (e.g. aspartate or glutamate) and a basic residue (usually histidine).
Identifier: GO:0004252
Parent terms: is a endopeptidase activity; is a serine-type peptidase activity
Aspect: molecular function
Evidence codes: IEA electronic annotation

Genes annotated directly: enables, IEA (14):
RBD1, CTRG_01009, CTRG_00157, KEX2, PIM1, CTRG_04018, NMA111, CTRG_02620, CTRG_00161, CTRG_02385, CTRG_01010, CTRG_05182, DAP2, PRB1
